Organism: Sus scrofa
Source: Gene Ontology annotations
Aspect: biological process
Evidence codes: IBA biological aspect of ancestor; IEA electronic annotation; ISS sequence or structural similarity

Genes annotated directly (4):
- GM2A: involved in, IEA; IBA
- HEXB (hexosaminidase subunit beta): involved in, ISS; IBA
- NEU1 (neuraminidase 1): involved in, IBA
- GLB1 (galactosidase beta 1): involved in, IEA

Genes annotated directly: involved in, IBA; IEA (4):
NEU4 NEU3 NEU2 HEXA

GO term: ganglioside catabolic process
The chemical reactions and pathways resulting in the breakdown of ganglioside, a ceramide oligosaccharide carrying, in addition to other sugar residues, one or more sialic residues.
Identifier: GO:0006689
Synonyms: ganglioside breakdown; ganglioside catabolism; ganglioside degradation
Parent terms: is a ganglioside metabolic process; is a glycosphingolipid catabolic process; is a ceramide catabolic process
